receptor localization to synapse (GO:0097120)
Caenorhabditis elegans, WormEnrichr library Coexpression Predicted GO Biological Process 2018

Set type: genes predicted for the term from their co-expression with genes already linked to it

Genes (200):
abts-3, acr-19, acy-1, aex-3, afd-1, ags-3, ajm-1, alg-1, apa-2, apl-1, asd-2, atg-2, atgp-1, B0198.3, bug-1, C17H11.6, cal-4, cbp-1, ccb-1, cdka-1, ceh-17, ceh-20, ceh-6, cfi-1, chd-3,
che-12, che-3, ckk-1, ckr-2, clip-1, cls-3, cmk-1, cnt-2, coh-1, cpna-5, crb-1, cst-2, cwn-1, daf-19, daf-3, daf-5, ddr-1, dep-1, dgk-1, dgn-1, dlk-1, dop-1, dop-5, dop-6, dpy-23,
dsh-1, dyn-1, dys-1, ebax-1, egl-10, egl-19, egl-2, egl-30, egl-8, elks-1, exc-7, F10E7.9, F47G4.4, fmi-1, frm-3, ftt-2, gar-2, gbb-1, gbb-2, gei-4, gpa-7, gpb-1, grdn-1, hda-4, hif-1,
hlb-1, hlh-30, hmr-1, hst-3.2, jac-1, jmjd-3.1, jnk-1, jph-1, kcnl-2, kin-20, klc-2, kpc-1, lad-2, ldb-1, let-526, lgc-39, lgl-1, lin-14, lin-17, lin-2, lin-59, lit-1, lrch-1, lrk-1, lrp-2,
M03C11.1, mab-20, madd-2, madd-4, magi-1, mapk-15, marc-5, mec-8, mig-10, mig-15, myrf-2, nca-2, nlg-1, nsy-1, olrn-1, pac-1, pag-3, par-1, pha-4, plc-1, plx-2, pry-1, ptl-1, ptp-3, ptrn-1,
qui-1, rbc-1, rbf-1, rga-6, rpm-1, sad-1, sax-3, sdn-1, sea-2, sem-4, set-16, shn-1, slo-1, slt-1, sma-9, snt-3, sol-1, spc-1, stn-1, sup-12, sup-26, sup-37, svh-5, syd-1, syd-2,
syg-1, syg-2, ten-1, tln-1, tmc-1, toca-1, tpa-1, trk-1, ttx-1, tub-2, twk-17, tyra-3, ubc-17, uig-1, unc-10, unc-103, unc-104, unc-13, unc-14, unc-16, unc-18, unc-2, unc-26, unc-31, unc-33,
unc-36, unc-41, unc-43, unc-44, unc-49, unc-5, unc-51, unc-53, unc-58, unc-6, unc-64, unc-7, unc-70, unc-73, unc-75, unc-79, unc-80, unc-83, unc-9, vab-3, Y67D8C.9, zag-1, zfh-2, zfp-1, zoo-1
